# duct

Organism: Danio rerio
Source: FishEnrichr library Anatomy GeneRIF Predicted zscore
Set type: genes predicted for the term from their co-expression with genes already linked to it

Genes (36):
- acvrl1 (activin A receptor like type 1)
- adgra2 (adhesion G protein-coupled receptor A2)
- aqp1a.1 (aquaporin 1 (Colton blood group) a, tandem duplicate 1)
- ar (androgen receptor)
- boc (BOC cell adhesion associated, oncogene regulated)
- cav1 (caveolin 1)
- cdh5 (cadherin 5)
- cemip2 (cell migration inducing hyaluronidase 2)
- dusp6 (dual specificity phosphatase 6)
- egfl7 (EGF like domain multiple 7)
- etsrp (ETS1-related protein)
- fbn3 (fibrillin 3)
- fgfr2 (fibroblast growth factor receptor 2)
- fn1a (fibronectin 1a)
- foxc1b (forkhead box C1b)
- foxj1a (forkhead box J1a)
- frem1b (Fras1 related extracellular matrix 1b)
- gli2a (GLI family zinc finger 2a)
- hey1 (hes related family bHLH transcription factor with YRPW motif 1)
- hey2 (hes related family bHLH transcription factor with YRPW motif 2)
- jupa (junction plakoglobin a)
- klf6a (KLF transcription factor 6a)
- lrp5 (low density lipoprotein receptor-related protein 5)
- lum (lumican)
- meis1b (Meis homeobox 1 b)
- mmp2 (matrix metallopeptidase 2)
- myo1cb (myosin Ic, paralog b)
- net1 (neuroepithelial cell transforming 1)
- notch3 (notch receptor 3)
- nrarpa (NOTCH regulated ankyrin repeat protein a)
- rnf213a (ring finger protein 213a)
- scarb2a (scavenger receptor class B, member 2a)
- sox18 (SRY-box transcription factor 18)
- tgfb1a (transforming growth factor, beta 1a)
- tp63 (tumor protein p63)
- yap1 (Yes1 associated transcriptional regulator)
